Organism: Danio rerio
Source: FishEnrichr library GO Biological Process 2018
Set type: genes annotated to a Gene Ontology biological process

Genes (47):
- abracl (ABRA C-terminal like)
- arhgap17a (Rho GTPase activating protein 17a)
- arhgap17b (Rho GTPase activating protein 17b)
- arhgap18 (Rho GTPase activating protein 18)
- arhgap44b (Rho GTPase activating protein 44b)
- arhgef11 (Rho guanine nucleotide exchange factor 11)
- cdc42 (cell division cycle 42)
- cdc42l (cell division cycle 42, like)
- cdc42l2 (cell division cycle 42 like 2)
- dnm2b (dynamin 2b)
- efna5a (ephrin A5a)
- efna5b (ephrin A5b)
- ek1 (eph-like kinase 1)
- gna12a (G protein subunit alpha 12a)
- gna13a (G protein subunit alpha 13a)
- gna13b (G protein subunit alpha 13b)
- mlst8 (MTOR associated protein, LST8 homolog (S. cerevisiae))
- rhoaa (ras homolog gene family, member Aa)
- rhoab (ras homolog gene family, member Ab)
- rhoac (ras homolog gene family, member Ac)
- rhoca (ras homolog family member Ca)
- rhocb (ras homolog family member Cb)
- rhof (ras homolog family member F)
- rhoga (ras homolog family member Ga)
- rhogb (ras homolog family member Gb)
- rhogc (ras homolog gene family, member Gc)
- rhogd (ras homolog gene family, member Gd)
- rhoh (ras homolog family member H)
- rhoj (ras homolog family member J)
- rhoq (ras homolog family member Q)
- rhoua (ras homolog family member Ua)
- rhoub (ras homolog family member Ub)
- rhov (ras homolog family member V)
- rictora (RPTOR independent companion of MTOR, complex 2 a)
- rictorb (RPTOR independent companion of MTOR, complex 2b)
- rnd1a (Rho family GTPase 1a)
- rnd1b (Rho family GTPase 1b)
- rnd2 (Rho family GTPase 2)
- rnd3a (Rho family GTPase 3a)
- rnd3b (Rho family GTPase 3b)
- rock2a (rho-associated, coiled-coil containing protein kinase 2a)
- sh3bp1 (SH3-domain binding protein 1)
- si:ch211-114m9
- si:ch211-133l11
- si:dkey-6b12
- tsc1a (TSC complex subunit 1a)
- tsc1b (TSC complex subunit 1b)

Set: regulation of actin filament-based process (GO:0032970)
